Organism: Homo sapiens
Source: Harmonizome dataset DISEASES Text-mining Gene-Disease Association Evidence Scores
Set type: disease
Association: gene-disease associations from automated text-mining of biomedical literature
Measurement: association by text-mining

Genes (51):
- PLAT (plasminogen activator, tissue type)
- CARD16 (caspase recruitment domain family member 16)
- SERPINC1 (serpin family C member 1)
- GIPC1 (GIPC PDZ domain containing family member 1)
- F2 (coagulation factor II, thrombin)
- SERPINF2 (serpin family F member 2)
- ATG4C (autophagy related 4C cysteine peptidase)
- AFG2A (AAA ATPase AFG2A)
- TFCP2 (transcription factor CP2)
- AOC2 (amine oxidase copper containing 2)
- F3 (coagulation factor III, tissue factor)
- MRI1 (methylthioribose-1-phosphate isomerase 1)
- F7 (coagulation factor VII)
- WDR20 (WD repeat domain 20)
- ZKSCAN7 (zinc finger with KRAB and SCAN domains 7)
- CASK (calcium/calmodulin dependent serine protein kinase)
- CNBP (CCHC-type zinc finger nucleic acid binding protein)
- CILK1 (ciliogenesis associated kinase 1)
- PPBP (pro-platelet basic protein)
- HAND1 (heart and neural crest derivatives expressed 1)
- ENG (endoglin)
- PLG (plasminogen)
- ICAM5 (intercellular adhesion molecule 5)
- AMD1 (adenosylmethionine decarboxylase 1)
- PF4 (platelet factor 4)
- AOC3 (amine oxidase copper containing 3)
- SPTA1 (spectrin alpha, erythrocytic 1)
- HGF (hepatocyte growth factor)
- XRCC6 (X-ray repair cross complementing 6)
- OR4F29 (olfactory receptor family 4 subfamily F member 29)
- GJB6 (gap junction protein beta 6)
- PLA2G7 (phospholipase A2 group VII)
- VCL (vinculin)
- PROS1 (protein S)
- PFKM (phosphofructokinase, muscle)
- VWF (von Willebrand factor)
- LDHA (lactate dehydrogenase A)
- FYN (FYN proto-oncogene, Src family tyrosine kinase)
- RBFOX3 (RNA binding fox-1 homolog 3)
- AIFM1 (apoptosis inducing factor mitochondria associated 1)
- CRP (C-reactive protein)
- F12 (coagulation factor XII)
- OCLN (occludin)
- AGTR1 (angiotensin II receptor type 1)
- HK1 (hexokinase 1)
- ENO2 (enolase 2)
- PKLR (pyruvate kinase L/R)
- TJP1 (tight junction protein 1)
- SAA1 (serum amyloid A1)
- MMD (monocyte to macrophage differentiation associated)
- F8 (coagulation factor VIII)

Gene set: intracranial embolism
